Organism: Homo sapiens
Source: Enrichr library OMIM Expanded
Set type: genes associated with a disease
Resource: http://www.omim.org/downloads

Genes (104):
ADCY1 ADCY2 ADCY5 ADORA2A ADRB2 AHR AIP AKAP13 APC ARHGEF4 ARNT AXIN2 BUB1 CAV1 CAV3 CCND1 CDK1 CDX2 CEBPA CGA CMT2G CREB1 CREBBP CRHR1 CSNK2A1
CSNK2A2 CTBP1 CTNNB1 CXCR2 DNM2 DRD1 DRD2 EGFR EGR2 EP300 FGD4 FIG4 FOS FUS GARS1 GBF1 GDAP1 GIPC1 GNAI2 GNAQ GNAS GTF2B HDAC2 HMGA2 HNF1A
HNF1B HNF4A HOXD10 HSP90AA1 HSPB1 HSPB8 IGF1R IQGAP1 JAK1 JAK2 KIF1B KPNA2 LHB LHCGR LITAF LMNA MEN1 MFN2 MPZ MTMR2 NCOR2 NDRG1 NEFL NFKB1 NHERF1
NR2F1 OPRD1 PIK3R1 PLAG1 PMP22 POU2F1 PPARA PPP2CA PRKACA PRPS1 PTGIR PTK2 PTPN13 PTPRK PTPRU RAB7A RELA RGS18 SBF2 SH3TC2 SMAD1 STAT3 TFAP2A THRA TRPV4
TSHB TSHR VIPR1 YARS1

Set: charcot-marie-tooth disease
